POST BRONCHODILATOR FEV1 IN COPD
Homo sapiens, Enrichr library GWAS Catalog 2025

Set type: genes mapped to variants associated with a trait
Resource: https://www.ebi.ac.uk/gwas

Genes (36):
GRIA1 MEIS2 ADGRV1 PTPRD PDE1B OXR1 RBMS3 ZNF385D ABLIM2 SPAG17 PIEZO2 HYKK RNPEP NCSTN DPP6 CHRNA3 CATSPERB DNAH5 FSTL4 TSPAN11 ASAP1 CLEC4F LPAR1 TSHZ3 ABI3BP
MKS1 NRXN2 LURAP1L MMS22L GRIK4 CHRNA5 KLHL32 TAOK3 SNTG2 LPO IREB2
